alpha-galactosidase activity
Homo sapiens, Gene Ontology annotations

Catalysis of the hydrolysis of terminal, non-reducing alpha-D-galactose residues in alpha-D-galactosides, including galactose oligosaccharides, galactomannans and galactolipids.

Identifier: GO:0004557
Synonyms: melibiase activity
Parent terms: is a galactosidase activity
Aspect: molecular function
Evidence codes: IBA biological aspect of ancestor; IDA direct assay; IEA electronic annotation; IMP mutant phenotype

Genes annotated directly (3):
- GLA (galactosidase alpha): enables, IMP PMID:10838196; IMP PMID:16372133; IDA PMID:27211852; IDA PMID:39940; 3 more
- MYORG (myogenesis regulating glycosidase): enables, IDA PMID:36129849; IEA
- NAGA (alpha-N-acetylgalactosaminidase): enables, IBA
